MBD3 (methyl-CpG binding domain protein 3)
Homo sapiens, ChEA3 tissue library, urinary

Content: genes co-expressed with the factor in samples of this tissue

Co-expressed genes (300):
SMIM45, FASTK, SCAF1, ARHGDIA, ZNF282, TBL3, P2RY11, MAP1S, LRP3, MNX1, MAP3K10, MAPK8IP2, RP11-2C24.5, KIF26A, LRRC47, PAK4, CTU1, TIGD5, ISL2, INSM1, DUS3L, PROB1, FSCN1P1, CAPN15, ADAT3,
RP11-578F21.10, ZNF574, ZNF787, TUBBP1, GJC2, KMT2B, RP11-627K11.1, AJM1, XRCC3, E2F1, RPS2P6, GAPDHP2, HMX1, PRRC2A, WIZ, ZC3H4, FKRP, TUBB8P4, CTD-2571E19.3, GTPBP3, PBX2P1, CHERP, AC003006.7, RP11-125H8.1, NOC2L,
IRF2BP1, RPSAP46, EEF1GP5, ZNF703, RPS26P28, NPM1P14, B3GALT6, RP11-424C20.2, ZNF598, RPL27AP5, DDX54, FOXB1, FOXO3B, URB2, FEM1AP2, TCAF1P1, RPSAP4, GBX2, HMGB2P1, GNG13, H2AC3P, PHB1P3, TBPL2, FKBP4P6, ZNF687,
KCTD15, LRFN3, ELK2AP, ACTBP8, LRFN1, TMEM201, RP11-12D5.5, DRD4, NTN3, SLC25A1P3, EEF1A1P2, NELFB, RPSAP2, RP11-90H3.1, CTB-33G10.1, SAMD1, PELP1, RP11-254A17.1, RP3-347M6.2, NXT1P1, SBF1, AC003002.4, RCC2P7, EIF4A1P7, RPL4P5,
DPF1, FOXD1, RPS2P48, RP11-206P5.2, EPHA8, FZD9, PRR12, CTD-2375G15.1, SPRN, NBPF17P, PKN1, FBRSL1, PKD1P6, SUV39H1, RP11-476M19.1, CCDC166, RP11-528A10.1, RBM42, PHB1P11, METTL8P1, TLX3, SKI, POLD1, AP000354.2, EDC3,
RPL7P54, PRR7, AC012354.8, ETF1P1, NOXO1, AC002069.5, CHCHD2P6, PRR18, CBX6, RP11-710M11.1, RP11-289I10.2, AC037459.4, MEPCE, PRELID3BP6, RP11-561B11.1, PKNOX2, RSPH6A, FBXL19, NLE1, FCGR2A, NF1P5, CPLANE2, BAK1P2, APC2, FAM90A14,
RP11-545M17.3, GJD2, ADIPOR1P2, CERS1, GBP1P1, NBPF25P, TMEM105, DOT1L, DHX30, ACTMAP, ATP1A3, RP3-337H4.6, KRT18P17, RP11-778D9.4, XRCC6P5, ASPNAT, NACC1, LHFPL4, RP11-454K7.2, ABHD17A, EEF1A1P8, FNDC8, YY1, DHX34, AC093698.1,
REXO1, DHX37, CASKIN1, AMH, RP11-335F8.2, AC103564.6, LMTK1, RBM10, MED26, CDC20P1, CIC, ZNF536, RAVER1, HCFC1, ESRRAP1, TMEM240, HES4, INTS5, LRWD1, TRIM28, HERC2P10, NOC2LP2, FRAT1, GALR2, RNPS1P1,
ZNF646, GDF1, DNAAF5, ABHD17AP5, BICC1, TNRC18, AC009299.5, TPRN, SH2B2, TUBBP10, E2F2, TEX22, CTB-50L17.10, TCF3, DAXX, RP11-395C17.1, TUBB8P8, RBM20, ABHD8, TWNK, RPL7AP73, POLRMT, CSK, PPP1R26P1, TNRC18P3,
SOCS7, MAZ, PANK4, CICP9, NKX2-4, YAP1P1, ENTR1, BTBD6, RPL9P18, RP1-232L24.4, RP11-439L8.2, ZBTB17, STK11, ATP13A2, SETD1A, PAICSP6, TUT1, HSPA8P8, RP11-889L3.1, MIEF1, SCRIB, PEX6, DNAJB5P1, FAM90A5, GATAD2A,
NTF6A, FUZ, GPSM1, BTF3P4, HASPIN, TEDC1, GGN, LRRC26, GNL1, RGS9BP, TRIM11, RASL10B, NUBP2, RP11-14K2.1, GSC2, ZNF579, RP11-261C10.8, KIF4B, TSC22D4, RP5-1107A17.2, STRN4, GMEB2, GUCA1B, CBARP, ALKBH4,
CEP57L1P1, TSEN54, ZIC2, RP11-108F13.2, PAXX, MEGF8, SGTA, TONSL, H2AX, HRK, DOHH, ZNF865, RPS7P1, DYRK1B, FMR1, RP11-621H8.2, BSN, RP11-41L14.1, PHF13, RP11-278L15.6, NAT14, TBC1D10B, LMNB2, FZD8, WDR18
